# protein-lipid complex

Organism: Canis lupus familiaris
Source: Gene Ontology annotations
Aspect: cellular component
Evidence codes: IEA electronic annotation

A macromolecular complex containing separate protein and lipid molecules. Separate in this context means not covalently bound to each other.

Genes annotated directly (1):
- PEX3 (peroxisomal biogenesis factor 3): part of, IEA

Further genes annotated to more specific terms (18):
- APOA5 (apolipoprotein A5)
- LOC751814 (serum amyloid A1)
- APOC4 (apolipoprotein C4)
- APOB (apolipoprotein B)
- APOC2 (apolipoprotein C2)
- PCYOX1 (prenylcysteine oxidase 1)
- PON1 (paraoxonase 1)
- APOE (apolipoprotein E)
- APOC3 (apolipoprotein C3)
- APOH (apolipoprotein H)
- APOC1 (apolipoprotein C1)
- CLU (clusterin)
- APOA1 (apolipoprotein A1)
- APOA2 (apolipoprotein A2)
- APOM (apolipoprotein M)
- SELENOS (selenoprotein S)
- PLA2G7 (phospholipase A2 group VII)
- APOA4 (apolipoprotein A4)

Identifier: GO:0032994
Parent terms: is a protein-containing complex
Child terms with annotated genes: lipoprotein particle (18)
